hlh-26 (Helix-loop-helix protein 26) (part 3 of 3)
Caenorhabditis elegans, TF2DNA, genes with a predicted binding site upstream

Predicted targets, continued:
F23H12.3 F31F7.1 eat-20 taf-11.2 C02G6.1 F46A8.6 sri-65 npr-28 R144.13 acly-1 sra-6 lgc-19 srx-46 srz-42 D2005.7 nlp-11 C54F6.18 lgc-6 nud-2 ndub-8 R102.11 acl-12 mrps-25 clec-107 R02D5.3
spe-29 F15D3.4 inx-10 R11D1.2 srh-148 rsd-2 dhc-3 fbxb-37 gei-17 B0286.1 dyf-13 grl-30 fbxa-65 nssp-59 sdha-1 Y38A10A.2 nssp-35 F23B12.1 Y66D12A.21 F47B8.1 Y46G5A.14 msp-142 Y116A8C.467 T04G9.6 ccd-5
pqn-80 dsc-4 C30E1.2 Y48E1C.1 ugt-1 tsp-15 Y51H4A.5 dsh-2 pgl-2 glb-26 C16C4.1 meg-2 Y4C6B.3 K03H1.9 W04E12.2 srsy-1 D1007.10 fbxc-25 F54B11.5 T07E3.3 mrps-33 hmg-5 F58F9.1 F12F6.8 C04E7.4
T04A11.2 T19C3.3 F58G11.4 B0272.4 fipr-23 sre-2 B0041.1 nhr-30 C41C4.9 fbxa-62 C42C1.3 Y62H9A.1 fbxa-7 Y59H11AM.1 ehn-3 srh-52 ercc-1 spch-3 pals-36 clec-218 F54F12.1 F21D5.6 Y62H9A.14 nprt-1 Y113G7B.12
str-238 Y53F4B.9 C01G12.13 tag-138 C01G6.4 pqn-25 srt-1 C01G10.14 nfyb-1 B0244.11 dmsr-9 rig-6 C36C5.12 F55A11.6 sprp-4 T27A1.3 F14F7.5 W07E11.1 srz-24 F28A10.5 clec-17 pafo-1 nhr-90 vsra-1 nspe-5
F36D4.1 srx-73 col-87 C17H12.3 T06E4.5 F53H1.4 hpo-33 Y62H9A.10 pccb-1 srj-29 ssq-2 jip-1 fbxb-78 his-54 F44A6.5 sre-24 M88.4 R07B1.13 K06A4.10 dad-1 ari-1.4 F46F5.5 T22D1.17 C24D10.5 sepa-1
R05D7.7 T07F8.1 fbxa-200 Y105E8A.24 let-711 nrx-1 H40L08.1 pup-2 C45B11.2 K10D3.6 fbxc-27 Y43F8B.18 str-106 Y47D9A.4 fbxa-95 K04C2.8 F36D1.6 F47D12.9 ZK1290.5 fbxa-4 F25E5.9 idpc-2 clec-162 rps-6 T04A8.18
C17E4.10 sod-1 acs-13 srw-35 C54E4.1 arrd-11 F11C1.1 pcbd-1 sel-9 hmr-1 AH9.3 fil-2 sri-71 T05F1.7 obr-2 F45G2.7 coa-4 C15H9.9 M03C11.1 str-109 C44C10.15 nhr-45 F25D1.8 CD4.8 dac-1
clec-21 cox-4 fbxa-115 F54E4.4 R107.5 ZK1290.11 F11A5.16 H10D18.1 mtl-1 sdz-16 C50F4.10 Y4C6B.4 aakg-3 par-5 F47G4.5 T02B11.9 W05F2.7 Y45G12C.11 C36H8.1 dsl-2 fbxb-111 popl-4 F13E6.2 tag-52 glb-30
F56C9.6 cest-1.2 Y65B4BL.3 T14B4.8 F31B12.4 F45E10.2 srbc-62 aph-2 sde-2 T22B3.3 atg-5 hira-1 unc-105 F40H6.5 Y73B6BL.27 pals-10 tctn-1 C16D9.6 dnj-20 K07B1.4 W04G3.10 C01B10.44 srh-7 fbxa-165 srz-8
cdk-14 hel-1 sbsp-1 ZK993.2 C47F8.3 spe-11 C50F2.7 irld-57 col-174 T07D3.6 F59G1.4 vha-3 ncs-5 cor-1 spia-1 srx-89 C13B7.6 F45D11.15 srd-69 ZK682.7 clec-159 W01D2.3 srg-59 M28.10 mif-2
ace-1 srd-61 srz-78 hst-6 T01D1.4 T05B9.1 C09E8.1 Y87G2A.13 Y39B6A.30 idpp-2 sox-2 cest-9.2 his-43 F16H6.5 rnf-126 K10D2.8 srx-131 rpl-27A Y116A8C.23 srv-24 ric-7 F44A2.5 cdk-11.1 F55C12.4 EEED8.2
pdi-1 K04F1.1 Y106G6D.3 sra-39 srh-47 D2024.10 daf-31 srx-111 Y116A8C.463 srz-1 F49C12.2 str-178 clp-8 H18N23.2 linc-29 pdk-1 T25G12.11 aak-2 K12H6.12 T01G5.6 nhr-237 crb-1 eif-3.G his-37 mcm-6
clec-136 cox-19 C10E2.4 abu-6 tric-1B.2 col-93 drd-1 sru-13 D1046.4 C08E8.4 W03D8.8 K08D10.9 Y55D5A.2 K05F6.8 zhp-1 C01B9.1 rpsa-1 Y105C5B.15 ZK353.10 srw-69 T10C6.16 Y37F4.8 txt-18 unc-41 K04G11.1
twk-44 Y106G6E.1 evl-20 F28C1.3 alh-12 slt-1 C07G1.7 glb-34 cyy-1 egc-3 fbxc-24 cest-1.1 srxa-7 dsl-4 taf-11.1 W06D12.6 srbc-26 mecr-2 C54F6.5 F26E4.7 F48A9.2 ubc-22 jun-1 W03F9.2 F18E3.12
set-11 nlp-57 srbc-24 pal-1 kqt-2 F28A10.10 dgk-3 hprt-1 mtq-2 K02B9.3 mon-2 far-3 Y38H8A.12 srh-296 ark-1 srz-103 ani-1 ttr-40 his-62 F53H4.2 lir-2 vab-15 sun-1 neto-1 clec-166
ZK105.6 par-2 K06H7.8 arrd-1 ttc-39B nhr-48 ncx-5 C25A6.1 col-157 srh-286 F36H1.11 vet-1 ntfc-1 T11F9.21 gmeb-3 cdh-7 F35G12.7 srd-71 C33B4.5 ippk-1 H38K22.7 F30H5.3 nop-1 msp-55 rom-4
F55G7.1 F56A8.5 W03D8.7 cku-70 pyk-1 C33H5.16 mltn-2 F16F9.1 F38B2.6 lin-46 tgn-38 pmlr-1 srg-38 cpn-4 str-171 C36E6.8 C36B7.2 Y6G8.14 F08F3.4 T26G10.4 H14A12.3 ptr-18 msp-78 C24A8.6 fbl-1
W07E6.5 srh-204 srh-40 pmpl-1 C04A11.2 C53A3.1 C30A5.16 F58B4.7 F09F7.5 T05C1.3 F11D5.7 gpaa-1 dip-2 T04B8.1 ZC190.4 ZK673.2 B0261.8 B0205.5 ztf-23 kin-15 C10C6.13 pfd-3 C26B2.5 F38A1.11 F47B3.4
F53E10.5 nstp-4 E04F6.4 srg-8 nspe-7 nra-1 lact-7 max-2 nuaf-1 mib-1 W03C9.6 Y45F10D.15 lmd-5 ttr-51 pgap-1 upb-1 clec-105 emb-1 R08F11.7 chil-17 T09B9.4 C40H1.2 F45G2.8 twk-48 T04A11.5
vap-1 F26F4.8 nhr-71 Y53C12A.3 msd-3 nhx-8 acr-3 C16A11.2 T25B2.4 sel-10 cutl-25 sek-3 kin-14 F07G11.1 fat-1 ech-1.1 swan-1 F46F11.8 secs-1 C44B11.6 mca-1 F27D9.12 frpr-6 ZK1127.13 F21F3.4
B0035.18 dkf-2 elf-1 sqv-4 cyn-2 col-53 znf-598 F35F11.2 best-16 C01F1.6 pus-1 nhr-85 F54F7.6 F45G2.9 Y53G8AL.3 fbxa-79 C49H3.4 avr-15 eif-3.D H20E11.3 ckk-1 F16B4.5 ZK228.10 M04F3.2 akt-2
srsx-27 K10H10.6 aat-2 btb-16 pdha-1 C39E9.8 srw-84 W02H5.16 C39E9.7 oac-46 snt-4 rbg-3 ttr-45 srh-240 snf-9 srh-218 W10C8.3 era-1 F41G3.10 str-143 K09A9.6 spt-5 pign-1 dxbp-1 rpl-3
F14H12.2 ZK867.2 tat-3 C45G3.4 Y36E3A.2 T22D1.8 ferl-1 srw-72 W09D6.4 akir-1 R02E4.1 ttr-7 srz-38 smc-4 ZK1053.4 Y73B3A.13 srh-203 Y110A7A.15 C06E8.5 Y51F10.3 srsx-13 rict-1 F38B7.10 M03F8.6 F28E10.5
F36A4.2 F26F2.7 dmsr-12 stg-2 M05B5.7 K08B5.2 ZK896.5 T15B7.1 Y65B4BR.1 eif-4A3 taf-7.1 fbxb-13 ZC449.7 ttr-24 taf-8 W08E12.6 fbxa-224 vhl-1 ubc-12 Y51A2B.9 F59D12.5 zip-11 F10E7.3 fbxa-162 T10D4.6
lpl-1 anc-1 C01B10.9 trcs-1 str-145 R12E2.13 ugt-52 T23H2.3 ets-5 F48B9.8 F19H6.5 D1014.2 ensh-1 fbxa-202 M117.1 chil-28 mbl-1 nep-16 Y7A5A.7 F46A8.8 B0393.5 Y57G7A.5 ugt-31 cdgs-1 C23G10.10
nlp-50 shw-1 C31H2.14 pei-2 fbxa-29 ZK616.8 W04G5.7 str-226 math-31 F26F4.6 R05D3.9 F49H12.3 ufd-2 str-67 C17H12.12 F23H11.5 Y19D10A.4 smg-1 glb-23 sdz-2 pkc-3 gsp-3 F47B8.10 nprl-2 C17E7.9
gtnt-3 F36H5.4 pid-2 srx-110 ptr-5 str-138 rrp-8 srv-34 txt-4 cal-5 oac-7 srz-74 rfip-2 C24A3.1 pbs-1 nphp-4 cest-33 F02C9.1 nlp-88 F46H5.5 C02B8.12 bcs-1 srh-79 T03F6.3 srt-71
wht-3 snr-4 M03D4.4 tns-1 dos-3 msp-50 C31B8.16 hlh-1 F33C8.4 Y52E8A.6 srg-36 K10D6.3 T23B12.6 Y47G6A.3 npp-25 F31C3.6 sre-3 mltn-1 C54G10.1 ola-1 Y59E9AR.8 nssp-61 Y37A1A.4 gyg-1 F20G2.3
F53B2.5 eas-1 arrd-18 nhr-12 F08D12.7 lgc-4 chin-1 phy-4 T08E11.8 F44F4.10 mapk-15 cng-3 nobh-1 F21G4.5 str-85 acc-3 stn-2 zfh-2 ppw-2 seip-1 fah-1 ZK637.14 B0034.5 chs-2 chil-7
mrpl-54 rpn-1 hlh-27 mltn-13 F53A2.11 ceh-27 sams-5 K11D2.1 Y4C6B.2 set-5 C11E4.8 ubc-17 T16D1.1 Y52B11A.8 F38H4.4 cyp-32B1 Y82E9BR.5 F56H6.3 pho-13 cal-1 F36H5.12 twk-20 C04F12.8 acdh-9 ppcd-1
idpp-5 srbc-7 tkr-2 C27A2.8 Y47H10A.4 Y75B8A.31 Y39B6A.27 bus-17 F12E12.12 C18H7.11 T02H6.10 thn-3 C54G4.7 gldi-5 T27F6.1 Y57G11B.6 Y27F2A.11 hil-2 slc-30A5 ula-1 bre-2 fbxa-66 sup-17 glb-10 C33E10.5
nhr-135 Y40C7B.4 tmem-131 str-211 Y106G6E.8 Y22F5A.11 tat-6 srh-19 F42A9.3 T16G1.4 srb-16 trr-1 C34H4.1 obr-4 Y71A12B.11 T04C12.7 Y82E9BR.19 dis-3 spig-4 spig-14 C25G4.8 flor-1 C51E3.6 T24H10.5 nlp-29
snpn-1 ubc-7 ZK1010.6 glb-33 F53A9.8 ZK822.1 Y51A2B.2 F15B9.10 ilc-17.1 Y61A9LA.7 C32D5.14 pals-1 acr-11 Y23H5B.12 snx-27 sru-12 mttu-1 dct-13 arf-1 C30F12.5 ZK470.6 C01B4.7 sue-1 T28C6.7 Y57A10B.6
panl-2 R10H10.7 tag-273 str-74 pcs-1 T05B4.10 F29A7.6 F41G4.8 nth-1 gfrl-1 W01B6.3 Y48G8AR.2 snx-17 Y51B9A.8 fmo-1 sru-42 M01B2.10 npp-24 fbxa-141 T07G12.8 Y48D7A.1 Y48A6C.4 srx-135 Y105E8A.2 ZK287.1
lipl-5 T19D12.5 C28D4.5 C28C12.12 hrpa-2 rnf-121 clec-142 C40C9.3 fkb-3 ife-1 C54G6.2 cpsf-3 nhr-204 fln-1 T03F6.7 fbxc-14 F22F7.7 K03H1.13 Y11D7A.8 F53E10.1 pgm-2 C44C11.6 B0035.13 math-45 C55A1.9
slc-9B.1 anmt-3 flp-33 Y41E3.19 C14B4.2 T04B2.8 gst-40 clik-3 chil-19 ZK180.6 Y106G6H.1 dod-23 T22F3.12 nid-1 Y57G11C.1130 Y43F8B.10 gpb-1 srx-28 C45G9.6 kars-1 spe-19 dpf-5 nhr-65 Y71F9B.14 tir-1
T06E6.1 F55F10.3 clec-91 M05B5.3 mlt-7 F56G4.7 daf-1 lsm-6 spch-2 C14H10.3 F33D11.7 W07B8.4 D2030.3 Y105C5B.9 F02E11.7 nssp-5 K10D2.5 pgm-3 btf-1 tex-2 rpl-12 vit-6 K02B12.2 W03C9.5 nlp-60
gtr-1 T19D7.5 srw-77 C34D1.4 ugt-17 nhr-152 D2030.7 T23B5.3 F11D5.6 C10G8.8 nekl-2 nra-4 K08D8.7 octr-1 clec-144 epic-3 spig-7 Y38H6C.4 Y51F10.7 W03B1.3 C36C9.6 ZK632.4 gst-12 srd-74 R07E3.7
Y111B2A.1 sptf-1 ulp-5 Y48A6C.6 Y47G6A.18 B0261.6 D2030.2 C42C1.8 srd-10 cyn-6 nssp-71 egas-1 sms-5 ZC334.7 mans-2 hda-4 mam-1 F16B12.1 F54D12.1 Y55F3AM.13 R08F11.1 eif-2gamma W09B7.1 nlp-70 hlh-15
Y51A2B.4 C54D10.3 R186.3 W03D8.1 F11G11.4 Y51H4A.23 C49G7.1 pnp-1 Y43F8C.9 nkb-2 F15H10.8 gcy-3 C24H10.4 Y38H6A.5 dct-16 tag-97 C01A2.4 rbm-39 srw-121 skp-1 Y57A10C.11 T01G1.4 sqrd-1 meg-1 dhhc-9
gst-10 C17B7.12 fbxa-1 nhr-110 spe-40 pssy-1 nhr-76 T10G3.2 zyg-8 cutl-6 srh-71 arch-1 irld-39 rpl-38 C50H2.5 Y71G12B.27 srt-12 F47F2.1 F35E8.13 W02D9.2 F45D3.2 eif-2Bgamma gbb-1 Y73F8A.1159 cpd-2
Y37E3.17 sul-3 Y54E2A.8 rcat-1 W10D9.1 fbxa-56 daf-2 nipa-1 T07H3.10 T07A9.15 prom-1 F26A1.14 F59A1.12 C17B7.3 phyh-1 F54D12.8 srz-95 srw-8 sex-1 F18H3.4 T05C12.8 R11D1.1 Y57A10C.8 ZK1225.4 aass-1
scl-10 Y44A6D.7 T12A7.9 srt-25 T22F7.3 C06H5.14 srlf-14 Y75B12B.3 C29A12.1 efsc-1 F59A1.15 kin-4 scpr-1 dlhd-1 gst-38 nhr-248 Y58A7A.4 mak-2 F58B3.6 K11H3.2 mog-3 D2045.9 F02D8.4 swt-4 mul-1
his-29 K12B6.11 cbp-2 irld-11 F47B10.3 srd-7 pgp-7 nssp-42 cest-8 shn-1 cul-2 rpl-36A mmad-1 lin-66 F09E10.5 kcnl-3 Y71F9AR.2 str-69 C26B9.1 T20F5.4 str-112 srt-35 oig-2 T12G3.2 mkk-4
C32E12.1 maph-1.3 ZC513.1 eif-3.E sru-48 hpo-19 F34H10.2 ZC434.8 srx-125 Y82E9BR.9 F44E7.3 C03B1.14 Y45G5AM.6 ubc-21 F16C3.1 F59A1.11 K12B6.8 taf-6.2 M110.9 ndub-7 acp-3 F52D10.6 ints-4 cht-1 F59A3.7
C44C10.6 W02D7.5 symk-1 sdz-11 Y57G7A.11 F40H6.6 T02G5.4 npp-15 srsx-5 C49A9.10 F57A8.1 C44B7.7 T24C2.5 unc-44 tom-1 W07G1.1 uncp-18 lys-7 slo-1 lbp-1 F39H12.1 clec-103 ucr-2.1 grl-29 gpc-2
srh-134 Y45F10A.7 mbf-1 ttc-1 hlh-28 C36A4.4 bgal-1 hrpu-2 npr-6 C05C12.1 Y57G11C.21 cpsf-1 F17E9.5 Y50D4B.2 cutl-23 smcr-8 Y43H11AL.1 nipi-3 T21C9.13 C02B8.6 cyn-1 E02H1.1 Y57G11C.1131 prx-1 R10F2.5
F19B10.5 unc-104 hphd-1 spe-18 tag-314 his-12 his-33 spig-5 F36D3.14 R05D7.1 ZC412.3 R05A10.1 srt-72 efl-2 her-1 tag-296 Y39B6A.25 his-55 F56D5.2 scpl-1 nspa-5 rac-2 K05B2.4 cyn-7 zmp-6
mec-18 T11F9.14 F55F1.2 B0334.20 nhr-209 egas-2 R10E4.3 H35N09.1 prx-14 R11G1.2 dhhc-7 cest-27 C09B9.7 T02H6.8 F15G9.3 M05D6.5 srt-70 pqn-96 srh-269 hlh-4 sre-39 F54D10.4 Y92H12BR.4 srab-13 cln-3.1
F59D6.1 ZK892.3 fnip-2 Y47D9A.5 nas-15 pqn-22 str-41 warf-1 txbp-3 col-125 gtnt-11 clp-6 C37C3.2 srw-23 crn-7 Y27F2A.8 adm-2 F13D11.3 C36B1.6 unc-98 flp-28 fbxc-26 ZC262.1 F22B7.1 cutl-24
his-53 C34F11.8 M199.2 pcp-3 C04F12.12 nape-1 W09C2.8 nep-6 chat-1 duxl-1 T06A10.2 trpp-1 math-14 Y56A3A.33 spe-17 myrf-2 ZC443.3 etfr-1 rde-10 srh-243 ymel-1 srx-68 crn-6 tiar-1 blos-9
C44C10.5 R193.3 hog-1 nhr-229 rexd-1 F18A11.5 T05H4.4 srbc-27 set-32 pmk-2 T05A10.6 F29D10.2 fbxa-133 F30A10.13 dml-1 Y52B11A.10 cutl-9 ZK1098.6 F20B6.5 T16G1.13 Y39B6A.43 srsx-7 poml-4 Y2H9A.6 F46C3.7
T04A6.1 droe-8 hpo-30 duo-2 Y116A8C.38 W08E12.9 F32D8.7 B0393.9 phaf-1 ech-9 srx-74 tag-344 Y40C7B.3 Y46H3D.8 cnc-7 hda-2 C17E4.19 gnrr-5 idpb-5 F11E6.10 mfsd-8.5 F10G8.9 alh-1 wah-1 21ur-11728
tmc-2 ksr-2 K10G4.3 arle-14 srw-95 R05D3.12 rga-4 elo-8 K06A9.3 unc-73 arrd-23 lgc-17 F35E2.5 srd-39 sri-69 acin-1 math-48 nucl-1 F40A3.3 F48E8.4 dbd-7 wht-7 F38H4.16 F46F5.4 srw-66
tbx-41 srx-48 dhs-26 osgn-1 T10H4.4 F37C4.6 rsd-3 rmif-2 ZC395.4 gap-2 his-41 gur-3 elo-6 rplp-2.1 T14G8.2 tbc-14 C01B4.6 ZK849.1 clec-208 C53B7.3 prdx-3 fbxb-62 srw-109 K09G1.1 irld-16
ZC13.10 Y51H4A.25 toe-4 syp-2 C35D10.6 ZC239.3 srh-38 bli-4 F36D1.14 cest-24 col-111 K07H8.12 clec-80 Y79H2A.2 C10B5.3 kin-21 men-1 21ur-2108 col-76 hlh-10 C07A9.9 mgrn-1 C07A4.2 ulp-2 acdh-13
tba-4 T10B11.4 daf-12 Y49F6B.13 C47E12.2 C05E4.7 Y47H10A.5 fbxa-218 cup-14 oig-1 Y48G8AL.13 spd-1 ell-1 odc-1 Y71G12B.3 F59A2.5 cyp-34A1 nuc-1 mdl-1 srx-97 srw-65 dpy-7 ftr-1 ipla-3 col-101
ant-1.4 unc-11 B0457.2 T26A5.6 srsx-9 fbxb-91 T08G5.9 lmd-1 gtnt-20 set-31 fbxa-102 W02D7.8 srbc-39 ser-6 B0403.3 pfut-1 F36F12.7 serp-1.1 C03H5.5 F12E12.1 gpx-6 ser-7 dhgd-1 F35E8.4 R02C2.7
F49E2.5 tbx-2 W03G1.2 csb-1 T11F8.4 T10G3.1 F07A11.5 F08A8.8 rcor-1 R11G10.3 glo-1 K09D9.11 C44H4.6 arl-8 Y71H2B.5 M110.10 T04C9.2 F56D6.12 F16B12.5 etfb-1 ifta-1 Y39G8B.1 clec-49 rbm-28 F41C3.8
rpc-1 B0513.4 W03D2.9 gmd-2 tftc-3 mpk-1 Y66D12A.11 C46H11.1 gsk-3 Y44A6D.6 T24C4.2 Y47D3A.5 Y77E11A.3 C12D5.4 F59A7.8 W03C9.2 ssp-28 Y82E9BL.19 gpa-12 srg-27 bub-3 chil-4 acdh-6 plr-1 spg-20
F07A11.1 gcy-29 srd-75 mrpl-55 pqn-48 cab-1 H14N18.4 F36H9.7 prpf-4 Y44A6C.1 F38A5.6 F47B8.2 C25F9.8 C13A2.7 M04C9.2 srt-63 C06A5.3 C56A3.5 his-19 trp-2 syd-9 T04F8.7 F23F1.4 srg-44 epg-7
F16G10.11 Y4C6B.1 fbxa-31 Y69E1A.5 srbc-32 din-1 cpg-9 xrep-4 clc-18 F10G7.5 cogc-3 C27F2.6 Y65B4A.8 T22C8.6 mai-1 pap-1 W09C3.8 spe-6 nosr-1 Y57A10A.27 Y41D4A.7 Y47H9B.2 T27A1.1 F32D8.2 Y39A3CL.3
fbxa-10 T19C9.8 nhr-57 T03F7.7 Y32B12A.4 ZK218.4 nssp-78 Y38E10A.24 bcat-1 oac-53 sox-4 W10G11.2 ZK945.8 prg-2 cdap-2 T23G7.2 srh-234 C01A2.6 srh-109 pdl-1 aha-1 C54D1.7 tbc-16 Y57G11C.18 spd-5
C09H5.1 fbxb-57 Y116A8A.4 C27B7.6 C30F8.3 hpo-32 F56D6.14 nhr-249 srh-140 mecr-1 col-37 dbd-19 K10G4.10 F56A6.5 F07H5.7 F07G6.2 F35H10.5 pdr-1 lips-2 T04C12.11 glb-31 gst-18 crp-1 cyts-1 ret-1
nspg-5 C01G6.3 B0365.9 F07C6.4 dpf-7 ZK418.10 pas-1 W09G3.6 pole-1 EGAP1.1 twk-24 nspd-3 C15H7.3 his-17 lnp-1 Y57G11C.5 ari-1.1 Y54G2A.32 morc-1 C15C8.7 adh-1 math-41 F47E1.17 F56D1.1 ZC250.2
F01G12.6 mtm-3 nhr-87 K09C6.2 prx-11 F18E9.4 K11G9.5 kin-35 Y53C12B.7 sru-23 R08C7.1 T15B7.17 ssp-32 C08G5.6 C49C3.21 hpo-36 prg-1 F23H12.7 cysl-1 clpr-4 Y55F3BR.2 rho-1 dnbp-1 pqn-2 ssq-1
C48B6.10 Y106G6H.9 dpsm-1 Y57E12B.10 W04A4.3 B0496.6 K07A12.5 exp-2 R05G6.11 cho-1 F08G5.3 ldh-1 F26D11.12 F58D5.8 H31B20.2 dgn-1 idpp-9 R01B10.2 col-79 C02F5.10 ttr-38 fbxa-142 ZK632.11 mpz-4 C24F3.2
K06H6.6 cpi-1 srg-68 mcm-3AP C07E3.10 nep-23 chca-1 Y69A2AR.14 R09A8.1 F49C5.9 K09C8.8 cks-1 aagr-1 ddo-1 srh-2 nhr-158 clec-48 C07A9.13 srt-18 srw-100 dnj-7 vab-10 srh-301 crh-2 F07C6.2
dro-1 T02H6.9 tric-1B.1 F42A9.9 T08B1.4 F46C5.10 tbc-6 evl-18 jamp-1 F11A10.6 cah-1 dpyd-1 gogo-1 W06E11.1 F41C3.11 lev-11 Y32G9A.12 cft-1 cdh-9 his-48 smf-1 Y53F4B.62 sma-9 irld-15 pana-1
Y54G2A.42 tomm-22 F59E11.6 ZK228.13 sad-1 gcy-8 aat-1 K02E7.11 C48D5.3 abu-3 C10B5.1 sto-5 mrpl-13 fbxc-36 fntb-1 his-6 taf-13 nhr-47 ung-1 ZK105.8 F40H3.6 psd-1 fbxc-58 ZK930.4 srx-10
sri-32 dod-6 Y32G9A.13 rege-1 nas-8 twk-49 Y46G5A.39 F54H12.2 nspe-8 nas-18 ZC132.2 W05F2.4 str-139 mltn-4 T22B7.3 rgs-5 K10C9.4 nlp-23 col-69 shq-1 C25F9.6 zip-5 T28D6.5 T28A11.5 T26E3.7
melo-2 sec-11 F42F12.14 fipr-16 ccpp-6 C06H5.8 cyp-34A6 M02D8.3 ZC374.2 srh-33 oatr-1 F20C5.7 F31D4.2 cdc-5L C34B2.3 mec-19 rpl-32 T03F6.6 C04E6.4 cel-1 T23D5.3 Y6E2A.10 egl-9 F35D2.6 K11E8.7
hsp-3 F54E2.2 herc-1 best-1 lin-15B nnt-1 C38C3.7 F54D5.3 F40G12.5 F10A3.11 T13G4.1 ubql-1 cec-10 ldb-1 C14C10.2 wago-11 K06B4.3 T27F6.10 F28D9.4 msp-45 nhr-19 gsp-1 cpn-3 Y69E1A.3 srh-245
K03C7.3 lev-1 haf-6 W03C9.1 nssp-75 C50E10.1 F59A1.6 fbxa-136 dbl-1 srh-130 W02A2.8 tra-2 F55A11.11 unc-45 F14B8.4 Y75B8A.6 W02F12.8 F43E12.1 nhr-107 F31F7.2 ZK1067.3 H03E18.1 cnc-2 phat-5 Y54E2A.10
Y119C1B.1 nsph-4.1 F36D1.5 srxa-16 fut-8 C28D4.7 madf-5 sra-10 T12G3.4 R04B5.6 T25G12.13 sre-6 ZK287.7 abts-3 ZK546.3 F19B2.6 C30F2.2 srj-7 srw-43 tin-9.1 spp-3 Y71A12C.2 oac-19 fbxb-1 ceh-63
gta-1 gpa-9 gst-43 fbxc-44 cbn-1 prx-3 Y57A10A.29 K09D9.3 C27D9.2 gtnt-13 K03H6.1 W03F11.4 sur-7 cyp-31A5 F26D2.14 F01D5.7 F10G8.1 unc-53 str-231 F33H12.7 F22E12.3 str-79 uso-1 wago-5 C34B7.1
hmg-4 irld-31 nlp-55 F43G9.21 W04A8.6 Y50E8A.10 pqn-87 dec-7 ugt-50 F11D5.5 kin-18 ZK402.1 dct-8 fbxb-115 srsx-36 ZK262.4 pms-2 Y50E8A.12 pcyt-1 B0035.3 F37C4.4 C55C3.1 clec-244 R06A10.4 Y111B2A.2
C45B2.6 srd-12 Y57A10C.10 R186.8 K08C9.5 Y57E12AL.6 Y71A12B.10 Y24D9B.1 glb-6 eef-1G efn-4 F40A3.7 abl-1 tsp-18 C25D7.16 ing-3 Y5H2A.4 ZK1240.9 K02A2.5 gpa-5 F28G4.2 zip-6 ttyh-1 F53H4.4 Y51H4A.935
C35E7.3 upp-1 ddp-1 hch-1 cror-2 mxl-1 gar-3 F31A9.2 Y39A3A.3 nduf-2.2 Y58A7A.3 ZK945.7 C34H4.5 K01A11.3 F22H10.6 ntl-11 sri-5 Y62H9A.13 mans-3 ima-1 srw-67 vps-52 pqn-36 ace-2 F15D4.6
srh-239 Y73B6BL.28 srx-66 ttr-43 srx-24 hlh-16 W04E12.5 C02B10.6 F47G3.1 nas-27 ubl-5 ZC196.9 F26B1.5 C11G10.1 his-2 cht-5 F28A10.4 hex-5 Y56A3A.16 flp-15 K07G5.4 T24A6.17 oac-50 C27C12.1 nhr-82
srd-43 txt-10 hpo-26 mksr-2 T21C12.8 mgl-2 clec-167 gcy-13 F46A8.11 gad-1 F56C4.4 C40A11.8 gly-12 W08E12.7 faxc-1 ttr-5 dre-1 ZC443.2 nlp-35 F55G7.3 Y39B6A.10 txt-5 F40C5.2 aexr-1 dct-9
nst-1 clip-1 akap-1 mrpl-50 srw-42 enu-3.2 abce-1 insc-1 T25D3.3 C18H7.4 F16B12.6 gphr-1 gars-1 nhr-62 max-1 F42G2.5 nhr-32 C28D4.8 F43C11.7 acs-24 C49C3.10 C01G10.7 ttr-48 hrpu-1 acox-1.6
cid-1 vps-4 F53C3.8 xbp-1 C34E10.10 sft-4 C08G9.2 F08F3.8 C44B12.6 Y43C5B.3 enu-3.1 Y38C1AB.7 clec-42 perm-2 sdz-27 E02H4.4 str-57 hum-2 K02E11.11 tag-96 F01D4.5 hst-2 cyk-3 Y39G8B.10 hot-1
Y49F6C.8 lgc-35 nssp-43 icd-1 npax-1 drsh-1 sel-7 chk-1 mrpl-53 C08F8.9 ZC21.6 fce-1 K07C11.10 srbc-84 K04H8.2 Y50D4B.7 cchl-1 C27H5.6 pals-34 str-229 ptr-22 F59A3.10 VB0393L.2 Y13C8A.4 C47D12.2
ppm-2 AC7.3 Y45F10B.9 dnj-18 T11G6.3 srh-48 F10D11.5 srbc-48 tsp-19 oac-39 srh-132 gda-1 Y57G11C.36 M03F4.4 D2092.4 fbxa-116 F59B10.3 nlp-9 lbp-2 cpb-3 R13A5.11 F01G12.1 xpb-1 W09D10.4 ZC477.10
C15B12.2 C24A3.9 ZK84.2 C06E4.3 glt-6 F09A5.2 srh-133 sri-43 T02G6.11 clec-108 twk-29 D1007.8 npp-6 clec-65 R08D7.5 his-34 rml-5 klf-3 srg-60 Y51H7C.15 T24C12.4 str-1 Y38C1AA.7 ppfr-4 ttx-7
K11E4.1 sra-13 prx-5 Y57E12AL.1 AC8.10 col-164 C50E10.2 bmy-1 C35D10.17 K09F6.11 srsx-40 cutl-15 ciao-1 lipl-3 clc-4 fbxa-174 egl-30 W06G6.20 nsph-4.2 cest-4 F57A10.4 glb-11 eaf-1 mars-1 tsp-11
egl-27 src-1 C55A6.1 tlp-1 str-196 his-51 K10C3.4 F22F4.5 C27F2.9 moa-2 ZC116.1 slc-25A21 F54H12.4 Y102A11A.5 F17B5.6 F44E5.1 srlf-3 T05C12.15 ivd-1 K06B9.2 cyp-25A3 msp-64 R119.5 lat-1 ceh-16
tba-9 txt-9 C46G7.5 R05C11.4 rme-4 aps-2 F53B3.6 sru-24 F14B8.5 str-2 T11G6.5 sut-2 pqn-65 srh-46 F32H5.3 R07B7.6 C14A6.6 nas-20 C35A11.4 rig-5 dhs-18 Y47G6A.13 smp-2 F58D2.4 M70.1
M163.1 Y13C8A.1 C05D9.4 ZK1320.5 odr-4 F36H9.2 dnj-9 K07A1.3 hpo-29 M03B6.4 inx-9 fbxc-42 ugt-9 dlat-1 gpa-8 R02C2.1 math-5 srh-17 C44H9.6 ZK1290.14 K04F10.2 his-25 ZK1320.11 rgs-4 T12C9.7
srj-8 C32E8.9 zeel-1 C54F6.3 srpa-72 mstr-1 dyf-6 R11G1.7 suds-3 F46F5.8 cyp-42A1 clec-93 Y37E11B.1 F16B12.4 K08F4.12 F21H12.2 alg-4 Y6E2A.7 sur-2 bcas-2 svct-1 C46E10.9 enri-1 F36D3.5 clec-229
F22B5.6 Y71H2B.11 lipl-6 clec-188 T09B4.3 C47D12.5 C33C12.12 fbxa-74 arrd-14 rnp-1 M106.2 T01B10.5 zip-1 C14C6.13
